# Gilbert syndrome

Organism: Caenorhabditis elegans
Source: Alliance of Genome Resources disease annotations
Evidence codes: IEA electronic annotation

A bilirubin metabolic disorder that involves elevated levels of unconjugated bilirubin as bilirubin is not being conjugated as a result of reduced glucuronyltransferase activity.

Associated genes (8):
- ugt-37 (glucuronosyltransferase): implicated via orthology, IEA based on UGT1A1 (Hsa)
- ugt-39 (glucuronosyltransferase): implicated via orthology, IEA based on UGT1A1 (Hsa)
- ugt-40 (glucuronosyltransferase): implicated via orthology, IEA based on UGT1A1 (Hsa)
- ugt-41 (glucuronosyltransferase): implicated via orthology, IEA based on UGT1A1 (Hsa)
- ugt-42 (glucuronosyltransferase): implicated via orthology, IEA based on UGT1A1 (Hsa)
- ugt-52 (glucuronosyltransferase): implicated via orthology, IEA based on UGT1A1 (Hsa)
- ugt-61 (UDP-glucuronosyltransferase): implicated via orthology, IEA based on UGT1A1 (Hsa)
- ugt-62 (UDP-glucuronosyltransferase): implicated via orthology, IEA based on UGT1A1 (Hsa)

Identifier: DOID:2739
Synonyms: Arias type hyperbilirubinemia; constitutional hyperbilirubinemia; constitutional liver dysfunction; Familial Nonhemolytic Jaundice; Gilbert's Disease; Gilbert's Syndrome
Parent terms: is a bilirubin metabolic disorder; is a Hereditary Hyperbilirubinemia
